Transcription factor: HNF1A (HNF1 homeobox A)
Organism: Homo sapiens
Source: UniBind robust binding sites
Method: ChIP-seq peaks with a well-placed motif match, within 1000 bases of a transcription start site; from most of the collection's experiments

Genes with a site, most supported first (1100):
PCSK9, MTMR11, LOC101928565, CRYZL2P-SEC16B, NR5A2, AKR1C4, UEVLD, PIK3C2G, LINC02410, ENSG00000176124, DLEU2, ENSG00000275559, ENSG00000276089, LMO7, AC025271.3, LOC124903567, AC010333.3, HSD17B2, APOH, ENSG00000187534, GCKR, FABP1, TANK, ENSG00000224467, RNA5SP121,
SGK2, RPL21P42, LINC02015, ENSG00000229155, UGT2B7, ENSG00000250496, RFESD, ENSG00000250678, ENSG00000244167, STK31, ENSG00000253552, NPSR1-AS1, DDC, SRI, SLC4A2, LOC128092247, AC064807.2, HNF4G, AL133477.3, ENSG00000238290, MST1L, ENSG00000290851, ARHGEF10L, KLHDC7A, RNF186,
RNF186-AS1, ENSG00000284543, CTPS1, IL23R, ENSG00000224093, S100A16, COMMD6P1, C1orf226, GOLT1A, LINC02608, RAB4A, RAB4A-AS1, LNCATV, AKR1C3, LOC124900291, ENSG00000242147, SVIL, A1CF, HKDC1, PCBD1, MICU1, ENTPD1-AS1, ABCC2, SEMA4G, EDRF1-DT,
RASSF7, LMNTD2, PPFIBP2, ENSG00000215380, MYRF-AS1, SLC22A11, MIR194-2HG, ESAM-AS1, VSIG10L2, EPS8, ENSG00000256159, RESF1, ENSG00000255760, SUOX, TSPAN8, LGR5, DUSP6, AC010201.3, PLEKHG7, NR1H4, PRKAB1, ELF1, DCAF11, NRL, AL161663.2,
PNN, MIA2, MIR6076, AL163953.1, CCDC198, PLEKHG3, ENSG00000289290, GPX2, AL355076.2, ACTN1, AC006146.1, STON2, SEL1L, HISLA, ENSG00000283627, AL132712.1, CEP170B, LOC124903448, AC023906.3, GCNT3, AC007950.2, FAM169BP, ENSG00000259579, GLIS2, ACSM3,
ANKS4B, LOC105371123, ENSG00000261047, TMED6, ENSG00000259900, BCAR1, ENSG00000280152, BCO1, RPH3AL, ENSG00000262294, VPS53, ASPA, GLTPD2, USP43, AC118755.2, TLCD1, AC010761.6, AC005921.2, COX11, MAP2K6, ENSG00000267653, ENSG00000227036, CDC42EP4, RNA5SP448, ERLN,
LOC124904332, ZNF823, PRODH2, FBXO17, PAK4, ENSG00000269151, AC026803.2, ZNF329, AC099344.2, CYP1B1, EPCAM, ENSG00000234690, RTN4, RETSAT, ELMOD3, LOC124900517, NEURL3, IL1R2, EPB41L5, GPR39, HNMT, AC008063.2, COQ10B, MIR3131, UGT1A1,
AC012485.2, AL161938.1, DZANK1, AL034422.1, HNF4A, R3HDML-AS1, LINC00114, AC244250.1, ENSG00000253822, LOC124900476, GAL3ST1, BAIAP2L2, GLB1, TMPPE, GLYCTK, SLMAP, CFAP20DC-AS1, LINC00870, ENSG00000243694, BBX, PHLDB2, PLA1A, RPL21P43, LRRC31, KCNMB3,
VWA5B2, ENSG00000197099, AC092941.1, AC092941.2, SH3TC1, KLB, RBM47, UGT2B11, ARHGAP24, USP53, ENSG00000178636, LINC01091, RAB33B, RAB33B-AS1, SCOC, ENSG00000151611, FGB, FGA, ENSG00000289535, VTRNA2-1, Vault-3, RNF14, HAVCR1, MIR3142HG, ENSG00000253348,
ENSG00000253428, CDHR2, FGFR4, CARMIL1, SLC17A1, H2BC4, ENSG00000291336, OR14J1, CLIC1, LOC124901321, PKHD1, TINAG, PTP4A1, FRK, SASH1, CCR6, TNRC18, ENSG00000290091, MIOS, ENSG00000272894, Metazoa_SRP, HOXA10, HOXA10-HOXA9, GARS1, ENSG00000196295,
ENSG00000290107, UPP1, CYP3A5, PLOD3, ZNHIT1, MKLN1-AS, AC083870.1, MNX1, ENSG00000279271, ENSG00000280453, FGL1, SH2D4A, MRPL15, RDH10, RPL7, CDH17, ANXA13, PCAT2, AC133634.1, KANK1, LURAP1L-AS1, MIR6081, ENSG00000242111, C5, PRRT1B,
MIR4673, ENSG00000237490, SERPINA7, AGRN, MIR429, MIR200A, AL390719.2, ENSG00000289914, RNU1-2, FAM43B, TCEA3, PAQR7, PHACTR4, RPL12P45, EVA1B, ENSG00000290111, GUCA2B, LOC107984948, RNU5D-1, PDZK1IP1, SLC5A9, ENSG00000260971, LINC01767, RPL23AP85, C8A,
ANGPTL3, ENSG00000235200, ZRANB2, ZRANB2-DT, ZNHIT6, RNU7-70P, BCL2L15, MAB21L3, ATP1A1-AS1, AL592494.1, HJV, RNVU1-7, ENSG00000253047, GATAD2B, LOC101928059, HAX1, PKLR, RIT1, TMEM79, SMG5, RHBG, AL138900.1, SLC19A2, Z99572.1, C1orf220,
ENSG00000273062, ANGPTL1, ENSG00000238061, GS1-204I12.4, TMEM9, ELF3, ENSG00000234678, AL691482.3, C1orf116, C4BPB, C4BPA, ENSG00000237074, SLC30A1, ENSG00000231529, MIXL1, ENSG00000287627, ARF1, AGT, LGALS8, LGALS8-AS1, KMO, ZNF670-ZNF695, ZNF670, MANCR, LOC105376381,
OPTN, CCDC3, ENSG00000289266, AL355870.1, KIAA1217, ENKUR, MASTL, YME1L1, RNA5SP308, EPC1, PARD3, TMEM72, MBL2, PHYHIPL, JMJD1C, AL133551.1, LOC105378353, AC063962.1, GLUD1, PTEN, IFIT3, PANK1, PANK1-AS1, RBP4, HOGA1,
ENSG00000249967, SLC25A28, ENSG00000260475, DNMBP, CPN1, AL133215.1, BORCS7, ENSG00000270316, AL358790.1, SH3PXD2A, SHOC2, BBIP1, ACSL5, ABLIM1, GRK5, ENSG00000227307, PLEKHA1, SIGIRR, LMNTD2-AS1, RNU6-1025P, AC107884.2, SPTY2D1, NAV2, ANO3, ARL14EP,
ARL14EP-DT, SLC1A2, AMBRA1, ATG13, HARBI1, F2, AP001652.1, RN7SKP192, MTA2, SLC22A10, SLC22A12, NAALADL1, SLC25A45, CLCF1, ENSG00000256514, AP003419.3, ENSG00000255014, ENSG00000250519, TMEM123, TMEM123-DT, AP003307.1, ENSG00000288097, AP001781.1, CRYAB, APOA5,
ARHGEF12, B3GAT1-DT, AC005344.1, C1S, RBP5, ENSG00000290059, TAS2R19, MANSC1, CDKN1B, LOC105369668, ART4, IRAG2, ENSG00000255951, ENSG00000233381, SLC38A2, SLC38A2-AS1, LOC124902923, ADCY6, ADCY6-DT, TUBA1C, ENSG00000258101, MCRS1, TMBIM6, RACGAP1, TMT1A,
ENSG00000289695, SOAT2, TARBP2, AC023509.3, ERBB3, SLC39A5, APOF, RAB3IP, RAB3IP-DT, MIR618, AC010201.1, LINC01619, FGD6, NT5DC3, C12orf75-AS1, DDX54, RITA1, AC079384.1, WSB2, HNF1A, HNF1A-AS1, SETD1B, LINC01089, ENSG00000257097, GJB2,
TNFRSF19, ENSG00000288767, TPT1, ENSG00000170919, CPB2, LPAR6, LINC00462, OBI1, ENSG00000281721, CLYBL, ENSG00000236053, ING1, ENSG00000290808, ARHGEF7, AL353704.1, AL589743.4, CCNB1IP1, ANG, RNASE4, Y_RNA, AL352984.1, SEPTIN7P1, LOC100422334, DORIP1, ENSG00000258633,
FKBP3, RN7SL2, AL627171.1, ENSG00000282885, AL365295.1, PSMA3-AS1, ARID4A, ZFP36L1, DCAF5, AL391262.1, COX16, ACOT6, LINC02288, SERPINA10, SERPINA6, SERPINA1, SERPINA11, SERPINA4, SERPINA5, AL049839.3, ENSG00000258793, SNORD114-27, LOC124903387, AMN, ELMO2P1,
CSNK1A1P1, OIP5, NUSAP1, B2M, PATL2, SLC27A2, MIR7973-1, MIR7973-2, LIPC, AC084781.1, AC084781.2, RNF111, ENSG00000273721, AC091231.1, SLC51B, RNU5B-1, RAB11A, MAP2K1, ENSG00000245750, MIR629, ZFAND6, EFL1, SAXO2, UBE2Q2P2, AC012291.2,
POLG, POLG-DT, IDH2, ENSG00000289017, AC012409.1, HSP90B2P, PERCC1, PAM16, ENSG00000262801, ACSM2A, ACSM2B, LYRM1, DCUN1D3, ERI2, IL4R, AC106739.1, MIR3680-2, SMG1P5, ENSG00000273724, AC074050.2, CLUHP3, AC009166.3, CHD9, CX3CL1, DRC7,
KIFC3, LOC388282, CDH16, WWP2, FCSK, AC009075.1, ENSG00000279591, ZNRF1, WWOX-AS2, CA5A, DPEP1, CDK10, LINC02166, SERPINF2, CLUH, SMTNL2, AC129492.2, SNORD118, AC090286.1, MAP2K3, AC015849.4, AC243571.2, DDX52, CDK12, ERBB2,
PGAP3, GRB7, STAT5B, AOC4P, G6PC1, ENSG00000267595, HEXIM2, ENSG00000224505, PRR15L, ANKRD40, MSI2, CUEDC1, YPEL2, MAP3K3, AC097641.2, JPT1, WBP2, RNF157-AS1, SPHK1, ENSG00000267084, ANKRD12, NDUFV2-AS1, ENSG00000266955, ENSG00000283294, TTC39C,
AC007996.1, CHST9, TTR, AC104985.2, LINC00907, AC105105.2, ZCCHC2, LINC01909, CYB5A, AC090398.2, PTBP1, SMIM24, FUT6, CRB3, AC020931.1, ANGPTL8, ZNF441, ZNF69, ZNF700, ENSG00000267179, ZNF763, ZNF433-AS1, ENSG00000286098, ZNF44, PALM3,
AC020908.2, ZNF101, ZNF486, ERVE-5, SLC7A9, GRAMD1A, HPN, ENSG00000266973, ENSG00000267375, CYP2B6, CCDC97, LOC105372401, ZNF221, ENSG00000224366, OPA3, EML2, MIR330, SULT2A1, ZNF114, FCGRT, ENSG00000224579, TMEM86B, ISOC2, AC012065.3, HS1BP3-IT1,
APOB, RNU6-370P, AGBL5, AGBL5-AS1, GALM, LRPPRC, ENSG00000288707, PPM1B, ENSG00000273106, ENSG00000285542, AC092839.2, RNU6-433P, B3GNT2, AC007880.1, AC007403.1, ENSG00000204872, RTKN, TACR1-AS1, CAPG, IMMT, AC009309.1, PLGLB2, RNU2-63P, LOC105374852, ENSG00000288734,
AC092675.1, MIR5696, LINC01831, ENSG00000240935, ENSG00000291125, IL1RN, CFAP221, LINC01101, PROC, FAM168B, ACMSD, KYNU, ARL6IP6, PRPF40A, DPP4, ENSG00000230918, GRB14, COBLL1, AC019197.1, SLC25A12, LOC105373742, CDCA7, AC074286.1, HNRNPA3, AC079305.3,
MIR4444-1, OSBPL6, ITPRID2, CFLAR, LOC100419679, ENSG00000288732, LOC102724849, DIRC3, TMBIM1, MIR375, CFAP65-AS1, MOGAT1, MIR4439, IRS1, AC010735.2, RNU6-107P, UGT1A3, AGAP1-IT1, LRRFIP1, LOC284788, FOXA2, CST13P, FRG1CP, ENSG00000291100, ENSG00000235214,
HNF4A-AS1, MIR3646, ENSG00000289848, ENSG00000289895, RN7SL672P, ENSG00000197670, MIR4756, PCK1, CDH26, SLC2A4RG, ENSG00000237945, LOC124905013, ENSG00000289445, B3GALT5, AF064860.1, LINC01671, FTCD, TXNRD2, SERPIND1, IGLVV-58, RSPH14, LRRC75B, HPS4, TPST2, Z95115.2,
CHEK2, Z93930.3, Z93930.2, KREMEN1, ISX, ENSG00000287236, LGALS2, GTPBP1, LOC124905119, TNRC6B, ENSG00000261202, SREBF2, PRR5, PRR5-ARHGAP8, EGOT, SETD5, ENSG00000224771, RN7SL296P, LRRFIP2, ENSG00000290046, VILL, CTNNB1, RPS27P30, RN7SL664P, PLXNB1,
HYAL1, AC096920.1, ITIH1, SELENOK, ENSG00000289063, ENSG00000174840, AC092418.2, ATXN7, MAGI1-IT1, FOXP1, MTCO3P47, AC108752.1, MIR3923, LINC00636, ENSG00000282950, HGD, ACKR4, TF, SLCO2A1, ANAPC13, CEP63, ENSG00000288700, ESYT3, RASA2, PAQR9,
PAQR9-AS1, CP, AC093001.2, TM4SF4, RNF13, ENSG00000289524, TSC22D2, VEPH1, ARL14, SPTSSB, SI, ECT2, NLGN1, SOX2, ENSG00000289435, IGF2BP2-AS1, HRG, FLJ42393, LPP, DLG1, DLG1-AS1, SLC26A1, SPON2, HGFAC, CLNK,
UBE2K, RHOH, CRACD, CENPC, LOC100422188, ENSG00000249985, UGT2A3, ENSG00000251685, ENSG00000249763, UGT2B4, UGT2A3P7, ALB, AFP, AFM, ADH6, ADH1A, MTTP, GSTCD, SGMS2, OSTC, LINC02945, SPRY1, ENSG00000249661, ANXA10, LINC02275,
TRAPPC11, RWDD4, SORBS2, F11, CDH12, ENSG00000287471, RAI14, ENSG00000242292, ENSG00000248461, DAB2, ENSG00000289699, C6, SLC38A9, ANKRD55-AS1, PIK3R1, ARHGEF28, FAM169A, ENSG00000289639, ANKDD1B, ZBED3, ZBED3-AS1, PDE8B, ENSG00000254170, ARSB, AC008434.1,
MEF2C, ADGRV1, ENSG00000249746, LNPEP, STARD4-AS1, LOC124901048, ENSG00000249112, ACSL6-AS1, CSF2, RNA5SP192, LEAP2, ZCCHC10, SLC23A1, CD14, SH3RF2, GRXCR2, RN7SKP232, G3BP1, ATOX1, LOC100652758, LINC01933, RPL21P57, TENM2, LINC01484, LINC01485,
AC008443.9, ENSG00000289842, RPS25P7, DSP, DSP-AS1, MIR5689HG, HIVEP1, AL008729.2, DCDC2, AL022170.1, SLC17A4, SLC17A2, H2BC5, ENSG00000289117, H4C4, H2BC14, H2AC14, MCCD1P1, ABCF1, ENSG00000290047, GTF2H4, ENSG00000288473, SFTA2, MCCD1, APOM,
MIR4646, VWA7, ENSG00000290034, AL035587.3, SCIRT, LOC100505985, LINC01564, ENSG00000218617, EYS, FAM135A, IBTK, LINC02535, ANKRD6, ENSG00000237027, ENSG00000187472, LINC02532, RNU6-1299P, SCML4, FOXO3, PKIB, ECHDC1, SMLR1, AKAP7, ENSG00000220412, NHSL1,
AIG1, ENSG00000229017, ENSG00000289850, STXBP5-AS1, KATNA1, CNKSR3, LOC101928868, TFB1M, AL109933.1, LOC112267969, AL121935.2, UNC93A, AL606970.1, AC093627.3, LINC03016, AHR, AC003093.1, AC008080.2, NCAPD2P1, POU6F2-AS1, LINC00957, ENSG00000285596, ENSG00000290758, NPC1L1, IGFBP1,
TNS3, EGFR-AS1, ENSG00000270694, GNAI1, STEAP2, STEAP2-AS1, CDK6, PSMC2, ENSG00000235354, LINC02577, SLC26A3, FOXP2, TFEC, ENSG00000213310, FEZF1, FEZF1-AS1, AKR1B10, CREB3L2-AS1, TBXAS1, KRABD3, ENSG00000243479, LINC01022, MIR5707, AC245519.1, RNA5SP252,
DMTN, CHILL1, LOC105379340, MIR3148, RBPMS, RBPMS-AS1, ENSG00000279041, AC124067.4, AC087518.1, AC120042.1, TTPA, ENSG00000245910, SLCO5A1, SLCO5A1-AS1, AC111149.2, HEY1, LINC01607, TRIQK, SYBU, ZNF572, LINC02964, ENSG00000280326, PTK2, DENND3-AS1, ENSG00000280035,
AC234917.1, RFX3, ENSG00000232104, ENSG00000288963, MIR101-2, AL158147.1, RN7SL849P, ENSG00000284418, B4GALT1-AS1, AQP7, ENSG00000291061, TRPM3, TLE4, RNU6-714P, FGD3, NINJ1, AL807757.2, AL354861.3, LOC158434, TRMO, AL499604.1, PLPPR1, KIF12, CNTRL, C9orf78,
USP20, SLC34A3, EHMT1, ENSG00000255585, ARSL, SAT1, SAT1-DT, LOC127933115, ZFX, ZFX-AS1, PCYT1B, MAOB, ENSG00000270069, FTSJ1, PCSK1N, CLCN5, PHF8, LAS1L, GJB1, BRWD3, LOC124905202, RNU7-69P, ENSG00000231988, ENSG00000234620, TXLNGY
